# negative regulation of glucose mediated signaling pathway

Organism: Nakaseomyces glabratus CBS 138
Source: Gene Ontology annotations
Aspect: biological process
Evidence codes: IEA electronic annotation

Any process that stops, prevents or reduces the frequency, rate or extent of glucose mediated signaling pathway.

Genes annotated directly (3):
- CAGL0M09361g: acts upstream of or within, IEA
- SLT2 (mitogen-activated serine/threonine-protein kinase SLT2): acts upstream of or within, IEA
- CAGL0J05632g: acts upstream of or within, IEA

Further genes annotated to more specific terms (2):
- CAGL0H07667g
- CAGL0F09075g

Identifier: GO:1902660
Synonyms: down regulation of glucose mediated signaling pathway; down regulation of glucose mediated signalling; down-regulation of glucose mediated signaling pathway; down-regulation of glucose mediated signalling; downregulation of glucose mediated signaling pathway; downregulation of glucose mediated signalling
Parent terms: is a negative regulation of signal transduction; is a regulation of glucose mediated signaling pathway
Regulates: negatively regulates glucose mediated signaling pathway
Child terms with annotated genes: negative regulation of adenylate cyclase-activating glucose-activated G protein-coupled receptor signaling pathway (2)
